Organism: Rattus norvegicus
Source: Alliance of Genome Resources disease annotations
Evidence codes: IEA electronic annotation

Associated genes (1):
- Gsr (glutathione-disulfide reductase): implicated via orthology, IEA based on GSR (Hsa)

Disease: congenital nonspherocytic hemolytic anemia 10
A congenital nonspherocytic hemolytic anemia that has material basis in homozygous or compound heterozygous mutation in the GSR gene on chromosome 8p21.
Identifier: DOID:0051009
Synonyms: CNSHA10; Hemolytic Anemia due to Deficiency of Glutathione Reductase, in Red Cells; Hemolytic Anemia due to Glutathione Reductase Deficiency
Parent terms: is a congenital nonspherocytic hemolytic anemia
